Organism: Homo sapiens
Source: Rat Genome Database disease ontology annotations
Evidence codes: ISS sequence or structural similarity

Genes annotated directly (1):
- BCL2 (BCL2 apoptosis regulator): ISS from MouseDO

Disease: oligomeganephronia
A renal hypoplasia characterized by bilateral reduced kidney size with a marked decrease in the total number of nephrons.
Identifier: DOID:0111142
Synonyms: Oligomeganephronic renal hypoplasia
Parent terms: is a renal hypoplasia
